Relations of Homo sapiens MGLL in curated interaction databases, through Pathway Commons

MGLL interacts with ADRB2 (IntAct/BioGRID) [PMID 28298427]; AQP6 (IntAct/BioGRID) [PMID 32296183]; CD79A (IntAct/BioGRID) [PMID 32296183]; CHGB (IntAct/BioGRID/HPRD) [PMID 16169070]; COQ9 (IntAct/BioGRID) [PMID 32296183]; EBAG9 (IntAct/BioGRID) [PMID 32296183]; FAM209A (IntAct/BioGRID) [PMID 32296183]; FCER1G (BioGRID) [PMID 32296183]; GEM (IntAct/BioGRID) [PMID 32296183]; GOLT1A (IntAct/BioGRID) [PMID 32296183]; GPR152 (IntAct/BioGRID) [PMID 32296183]; HNRNPL (BioGRID) [PMID 28611215]; HPCAL1 (IntAct/BioGRID) [PMID 26186194, 28514442, 33961781]; HSD17B13 (IntAct/BioGRID) [PMID 32296183]; HTR4 (IntAct/BioGRID) [PMID 28298427]; LMNA (BioGRID) [PMID 24623722]; LTB4R2 (IntAct/BioGRID) [PMID 28298427]; MFSD14B (IntAct/BioGRID) [PMID 32296183]; MSRB3 (IntAct/BioGRID) [PMID 32296183]; NCS1 (BioGRID) [PMID 33961781]; PEX12 (IntAct/BioGRID) [PMID 32296183]; SDCBP (IntAct/BioGRID) [PMID 32296183]; SLC10A6 (IntAct/BioGRID) [PMID 32296183]; SLC66A2 (IntAct/BioGRID) [PMID 32296183]; SLC7A14 (IntAct/BioGRID) [PMID 32296183].
MGLL interacts with SPATA46 (IntAct/BioGRID) [PMID 26186194, 28514442, 33961781]; SRRT (BioGRID) [PMID 33961781]; STOM (IntAct/BioGRID) [PMID 32296183]; TMEM35A (IntAct/BioGRID) [PMID 32296183]; TMX2 (IntAct/BioGRID) [PMID 32296183]; TRIM67 (BioGRID) [PMID 36215168]; USE1 (IntAct/BioGRID) [PMID 26186194, 28514442].